# regulation of spontaneous synaptic transmission (GO:0150003)

Organism: Homo sapiens
Source: miEAA, GO Annotations indirect mature

microRNAs (143):
hsa-miR-548ar-3p hsa-miR-664b-3p hsa-miR-3672 hsa-miR-4698 hsa-miR-6502-3p hsa-miR-134-5p hsa-miR-328-3p hsa-miR-375-3p hsa-miR-4493 hsa-miR-130b-3p hsa-miR-548a-3p hsa-miR-297 hsa-miR-6838-5p hsa-miR-6504-3p hsa-miR-769-5p hsa-miR-548t-5p hsa-miR-532-3p hsa-miR-497-5p hsa-miR-4786-5p hsa-miR-302b-5p hsa-miR-3941 hsa-miR-4796-3p hsa-let-7c-5p hsa-miR-548ad-3p hsa-miR-526b-3p
hsa-miR-30a-5p hsa-miR-490-5p hsa-miR-548az-5p hsa-miR-298 hsa-miR-548n hsa-miR-4311 hsa-miR-144-3p hsa-miR-3606-5p hsa-miR-5011-5p hsa-miR-20a-5p hsa-miR-6126 hsa-miR-25-3p hsa-miR-190a-3p hsa-miR-520c-3p hsa-miR-5696 hsa-miR-3622b-5p hsa-miR-551b-5p hsa-miR-15a-5p hsa-miR-455-3p hsa-miR-545-5p hsa-miR-4709-3p hsa-miR-548az-3p hsa-miR-183-3p hsa-miR-29c-3p hsa-miR-3688-3p
hsa-miR-6780a-3p hsa-miR-500a-5p hsa-miR-583 hsa-miR-124-3p hsa-miR-1229-5p hsa-miR-6864-3p hsa-miR-196a-5p hsa-miR-329-3p hsa-miR-3646 hsa-miR-224-3p hsa-miR-484 hsa-miR-4697-3p hsa-miR-519d-3p hsa-miR-579-3p hsa-miR-222-3p hsa-miR-101-3p hsa-miR-29a-3p hsa-miR-9-3p hsa-miR-3908 hsa-miR-4719 hsa-miR-106a-5p hsa-miR-218-5p hsa-miR-6881-3p hsa-miR-143-3p hsa-miR-93-5p
hsa-miR-3132 hsa-miR-16-5p hsa-miR-130a-3p hsa-miR-4521 hsa-miR-362-3p hsa-miR-423-3p hsa-miR-4495 hsa-miR-605-3p hsa-let-7g-3p hsa-miR-670-3p hsa-miR-3529-3p hsa-miR-1910-5p hsa-miR-6791-5p hsa-miR-3609 hsa-miR-302d-5p hsa-let-7d-5p hsa-miR-944 hsa-miR-3620-3p hsa-miR-522-3p hsa-miR-6073 hsa-miR-5580-3p hsa-miR-215-5p hsa-let-7a-2-3p hsa-miR-4484 hsa-miR-4452
hsa-miR-8485 hsa-miR-548e-3p hsa-miR-195-5p hsa-miR-5584-5p hsa-miR-4720-5p hsa-miR-197-5p hsa-miR-5582-3p hsa-miR-1276 hsa-miR-5588-5p hsa-miR-15b-5p hsa-let-7a-5p hsa-miR-424-5p hsa-miR-603 hsa-miR-10a-5p hsa-miR-7111-3p hsa-miR-424-3p hsa-miR-3120-3p hsa-miR-548ah-5p hsa-miR-1260b hsa-miR-4789-5p hsa-miR-2114-5p hsa-miR-1238-3p hsa-miR-17-5p hsa-miR-3924 hsa-miR-8073
hsa-miR-567 hsa-miR-192-5p hsa-miR-29b-3p hsa-miR-20b-5p hsa-miR-935 hsa-miR-548f-3p hsa-miR-548at-5p hsa-miR-183-5p hsa-miR-106b-5p hsa-miR-3910 hsa-miR-4292 hsa-miR-221-5p hsa-miR-4308 hsa-miR-3662 hsa-miR-186-5p hsa-miR-5093 hsa-miR-223-3p hsa-miR-4799-3p
